Organism: Caenorhabditis elegans
Source: WormBase development annotations

Genes expressed at this stage: WBPaper00040986 (102):
- alr-1 (Homeobox ARX homolog alr-1)
- attf-2 (AT hook Transcription Factor family)
- attf-4 (AT hook-containing protein attf-4)
- B0310.2 (C2H2-type domain-containing protein;Putative zinc finger protein B0310.2)
- C25D7.10 (TPT domain-containing protein)
- C50F7.5 (Basic proline-rich protein)
- cdc-5L (Cell division cycle 5-like protein)
- ceh-16 (Homeobox protein engrailed-like ceh-16)
- ceh-21 (Homeobox protein ceh-21)
- ceh-32 (Homeobox protein ceh-32)
- ceh-36 (Homeobox protein ceh-36)
- ceh-41 (Homeobox domain-containing protein)
- ceh-43 (Homeobox domain-containing protein;Homeobox protein ceh-43)
- ceh-6 (Homeobox protein ceh-6)
- cep-1 (Transcription factor cep-1)
- cnd-1 (Neurogenic differentiation factor 1)
- cwn-1 (Protein Wnt-1)
- dhhc-10 (Palmitoyltransferase)
- die-1 (C2H2-type domain-containing protein)
- dmd-4 (Doublesex- and mab-3-related transcription factor dmd-4)
- dpl-1 (Transcription factor dpl-1)
- dpy-31 (Zinc metalloproteinase dpy-31)
- dsl-1 (Delta-like protein dsl-1)
- eef-1A.1 (Elongation factor 1-alpha)
- egl-27 (Egg-laying defective protein 27;GATA-type domain-containing protein)
- egl-5 (Homeobox protein egl-5)
- elt-1 (GATA-type domain-containing protein;Transcription factor elt-1)
- elt-2 (Transcription factor elt-2)
- elt-6 (Transcription factor elt-6)
- eor-1 (C2H2-type domain-containing protein;Zinc finger protein)
- F16B12.6 (DUF7747 domain-containing protein)
- F21D5.9 (C2H2-type domain-containing protein)
- fkh-4 (Forkhead box protein fkh-4)
- gadr-1 (pseudo)
- ges-1 (Gut esterase 1)
- glp-1 (glp-1/Notch intracellular domain)
- his-72 (Histone H3.3 type 2)
- hlh-1 (Myoblast determination protein 1 homolog)
- hlh-16 (BHLH domain-containing protein)
- hlh-26 (Helix-loop-helix protein 26)
- hlh-3 (Helix-loop-helix protein 3)
- hmg-1.2 (High mobility group protein 1.2)
- hnd-1 (Hand transcription factor 1)
- isw-1 (Chromatin-remodeling complex ATPase chain isw-1)
- lgmn-1 (legumain)
- lin-1 (ETS domain-containing protein)
- lin-13 (Zinc finger protein lin-13)
- lin-26 (Transcription factor lin-26)
- lin-32 (Protein lin-32)
- lir-2 (C2H2-type domain-containing protein)
- lsy-27 (Zinc finger protein lsy-27)
- mab-5 (Homeobox protein mab-5)
- madf-10 (MADF domain-containing protein)
- mel-28 (Protein mel-28)
- mep-1 (MOG interacting and ectopic P-granules protein 1)
- mir-57 (ncRNA)
- mml-1 (BHLH domain-containing protein;Protein WBSCR14 homolog)
- mnm-2 (Zinc finger protein mnm-2)
- moe-3 (CCCH-type zinc finger protein moe-3)
- myrf-2 (Myelin regulatory factor homolog 2, N-terminal)
- nfyb-1 (Nuclear transcription factor Y subunit nfyb-1)
- nhr-171 (Nuclear receptor domain-containing protein)
- nhr-2 (Nuclear hormone receptor family member nhr-2)
- nhr-23 (Nuclear hormone receptor family member nhr-23)
- nhr-25 (Nuclear hormone receptor family member nhr-25)
- nhr-49 (NR LBD domain-containing protein;Nuclear hormone receptor family member nhr-49)
- nhr-57 (Nuclear hormone receptor family member nhr-57)
- nhr-67 (Nuclear hormone receptor family member nhr-67)
- nhr-68 (NR LBD domain-containing protein;Nuclear hormone receptor family member nhr-68)
- nhr-69 (Nuclear hormone receptor family member nhr-69)
- nhr-79 (Nuclear hormone receptor family member nhr-79;Nuclear receptor domain-containing protein)
- nob-1 (Homeobox protein nob-1)
- pal-1 (Homeobox protein pal-1)
- pbrm-1 (Bromo domain-containing protein;HMG box domain-containing protein)
- pgp-2 (ABC-type xenobiotic transporter)
- pgp-3 (Multidrug resistance protein pgp-3)
- pha-4 (Defective pharyngeal development protein 4)
- pros-1 (Homeobox protein prospero homolog 1)
- R144.3 (C2H2-type domain-containing protein)
- rad-54.L2 (Helicase ARIP4;Helicase ATP-binding domain-containing protein)
- rbm-26 (C3H1-type domain-containing protein;RRM domain-containing protein)
- ref-1 (Regulator of fusion ref-1)
- ref-2 (Zinc finger transcription factor ref-2)
- saeg-2 (Suppressor of activated egl-4 protein 2)
- sdz-28 (BTB domain-containing protein)
- sdz-38 (C2H2-type domain-containing protein)
- sma-9 (Transcription factor sma-9)
- sup-37 (C2H2-type domain-containing protein)
- swsn-7 (ARID domain-containing protein;SWI/SNF chromatin remodeling complex subunit swsn-7)
- T22C8.3 (C2H2-type domain-containing protein)
- tbx-11 (Putative T-box protein 11)
- tbx-35 (T-box transcription factor tbx-35)
- tbx-37 (T-box protein 37)
- tbx-38 (T-box protein 38)
- tbx-8 (T-box transcription factor tbx-8)
- tbx-9 (T-box transcription factor tbx-9)
- tlp-1 (Zinc finger protein tlp-1)
- tps-2 (Alpha,alpha-trehalose-phosphate synthase;Trehalose-6-phosphate phosphatase C-terminal domain-containing protein)
- unc-130 (Forkhead box protein unc-130)
- vab-7 (Homeobox protein vab-7)
- zip-8 (bZIP transcription factor 8)
- zip-9 (BZIP domain-containing protein)

Life stage: 232 min post first-cleavage Ce
The time period encompassing the 232nd minute post first cleavage at 20 Centigrade with respect to Sulston's lineage tree.
Identifier: WBls:0000343
Parent terms: is a occurrent; is a C. elegans life stage occurring during gastrulation; part of gastrulating embryo Ce
